Organism: Homo sapiens
Source: Human Phenotype Ontology gene annotations

Genes with this phenotype in their diseases (119):
- OCA2 (OCA2 melanosomal transmembrane protein): Angelman syndrome due to maternal 15q11q13 deletion (ORPHA:98794, frequent)
- TBC1D24 (TBC1 domain family member 24): Epilepsy of infancy with migrating focal seizures (ORPHA:293181, occasional); developmental and epileptic encephalopathy, 16 (OMIM:615338)
- SCN1A (sodium voltage-gated channel alpha subunit 1): Epilepsy of infancy with migrating focal seizures (ORPHA:293181, occasional)
- IDH2 (isocitrate dehydrogenase (NADP(+)) 2): D-2-hydroxyglutaric aciduria (ORPHA:79315, occasional)
- FDXR (ferredoxin reductase): Optic atrophy-ataxia-peripheral neuropathy-global developmental delay syndrome (ORPHA:543470, occasional)
- GMNN (geminin DNA replication inhibitor): Meier-Gorlin syndrome 6 (OMIM:616835)
- ADAMTSL1 (ADAMTS like 1): Microcephaly-facial dysmorphism-ocular anomalies-multiple congenital anomalies syndrome (ORPHA:521445, frequent)
- IDH1 (isocitrate dehydrogenase (NADP(+)) 1): Metaphyseal chondromatosis with D-2-hydroxyglutaric aciduria (ORPHA:99646, occasional)
- RHOBTB2 (Rho related BTB domain containing 2): Early infantile developmental and epileptic encephalopathy (ORPHA:1934, occasional)
- SCN2A (sodium voltage-gated channel alpha subunit 2): Epilepsy of infancy with migrating focal seizures (ORPHA:293181, occasional); Early infantile developmental and epileptic encephalopathy (ORPHA:1934, occasional)
- SIK1 (salt inducible kinase 1): Early infantile developmental and epileptic encephalopathy (ORPHA:1934, occasional)
- RNF13 (ring finger protein 13): RNF13-related severe early-onset epileptic encephalopathy (ORPHA:544503, occasional)
- CLP1 (cleavage factor polyribonucleotide kinase subunit 1): pontocerebellar hypoplasia type 10 (OMIM:615803)
- SLC16A2 (solute carrier family 16 member 2): Allan-Herndon-Dudley syndrome (ORPHA:59, frequent)
- CLTC (clathrin heavy chain): intellectual developmental disorder, autosomal dominant 56 (OMIM:617854, 1/12)
- PMM2 (phosphomannomutase 2): PMM2-CDG (ORPHA:79318, frequent)
- ALG11 (ALG11 alpha-1,2-mannosyltransferase): ALG11-CDG (ORPHA:280071, occasional)
- NEUROD2 (neuronal differentiation 2): Early infantile developmental and epileptic encephalopathy (ORPHA:1934, occasional)
- CRELD1 (CRELD disulfide isomerase 1): Jeffries-Lakhani neurodevelopmental syndrome (OMIM:620771, 1/18)
- SEPSECS (Sep (O-phosphoserine) tRNA:Sec (selenocysteine) tRNA synthase): pontocerebellar hypoplasia type 2D (OMIM:613811)
- CASK (calcium/calmodulin dependent serine protein kinase): Early infantile developmental and epileptic encephalopathy (ORPHA:1934, occasional)
- PLCB1 (phospholipase C beta 1): Epilepsy of infancy with migrating focal seizures (ORPHA:293181, occasional)
- CDKL5 (cyclin dependent kinase like 5): Early infantile developmental and epileptic encephalopathy (ORPHA:1934, occasional)
- GNAO1 (G protein subunit alpha o1): Early infantile developmental and epileptic encephalopathy (ORPHA:1934, occasional)
- PIGQ (phosphatidylinositol glycan anchor biosynthesis class Q): Early infantile developmental and epileptic encephalopathy (ORPHA:1934, occasional)
- ASNS (asparagine synthetase (glutamine-hydrolyzing)): congenital microcephaly - severe encephalopathy - progressive cerebral atrophy syndrome (OMIM:615574)
- PNKP (polynucleotide kinase 3'-phosphatase): Early infantile developmental and epileptic encephalopathy (ORPHA:1934, occasional)
- TRMT10A (tRNA methyltransferase 10A): Primary microcephaly-mild intellectual disability-young-onset diabetes syndrome (ORPHA:391408, occasional)
- NTRK2 (neurotrophic receptor tyrosine kinase 2): developmental and epileptic encephalopathy, 58 (OMIM:617830, 1/4); obesity, hyperphagia, and developmental delay (OMIM:613886, very rare)
- GNB1 (G protein subunit beta 1): Global developmental delay-neuro-ophthalmological abnormalities-seizures-intellectual disability syndrome (ORPHA:488613, very rare); intellectual developmental disorder, autosomal dominant 42 (OMIM:616973, 1/13)
- ZC4H2 (zinc finger C4H2-type containing): Wieacker-Wolff syndrome (OMIM:314580)
- STAMBP (STAM binding protein): microcephaly-capillary malformation syndrome (OMIM:614261)
- SATB2 (SATB homeobox 2): SATB2-associated syndrome due to a pathogenic variant (ORPHA:576283, frequent)
- ISCA1 (iron-sulfur cluster assembly 1): multiple mitochondrial dysfunctions syndrome 5 (OMIM:617613)
- FLCN (folliculin): Potocki-Lupski syndrome (OMIM:610883)
- PLAA (phospholipase A2 activating protein): PLAA-associated neurodevelopmental disorder (ORPHA:521426, frequent)
- KCNQ2 (potassium voltage-gated channel subfamily Q member 2): Epilepsy of infancy with migrating focal seizures (ORPHA:293181, occasional)
- VPS11 (VPS11 core subunit of CORVET and HOPS complexes): leukodystrophy, hypomyelinating, 12 (OMIM:616683)
- KCNA1 (potassium voltage-gated channel subfamily A member 1): Early infantile developmental and epileptic encephalopathy (ORPHA:1934, occasional)
- HACE1 (HECT domain and ankyrin repeat containing E3 ubiquitin protein ligase 1): spastic paraplegia-severe developmental delay-epilepsy syndrome (OMIM:616756, occasional)
- PNPT1 (polyribonucleotide nucleotidyltransferase 1): Combined oxidative phosphorylation defect type 13 (ORPHA:319514, frequent)
- CLCN4 (Cl-/H+ antiporter 4): CLCN4-related X-linked intellectual disability syndrome (ORPHA:485350, occasional)
- SLC12A5 (solute carrier family 12 member 5): Epilepsy of infancy with migrating focal seizures (ORPHA:293181, occasional)
- D2HGDH (D-2-hydroxyglutarate dehydrogenase): D-2-hydroxyglutaric aciduria (ORPHA:79315, occasional)
- RAI1 (retinoic acid induced 1): Potocki-Lupski syndrome (OMIM:610883)
- NR2F1 (nuclear receptor subfamily 2 group F member 1): Optic atrophy-intellectual disability syndrome (ORPHA:401777, very rare)
- SLC25A1 (solute carrier family 25 member 1): D,L-2-hydroxyglutaric aciduria (OMIM:615182)
- YY1 (YY1 transcription factor): Gabriele-de Vries syndrome (ORPHA:506358, occasional)
- PPP1R15B (protein phosphatase 1 regulatory subunit 15B): microcephaly, short stature, and impaired glucose metabolism 2 (OMIM:616817, occasional); Primary microcephaly-mild intellectual disability-young-onset diabetes syndrome (ORPHA:391408, occasional)
- COG7 (component of oligomeric golgi complex 7): COG7-congenital disorder of glycosylation (OMIM:608779)
- ADAT3 (adenosine deaminase tRNA specific 3): Intellectual disability-strabismus syndrome (ORPHA:363528, occasional)
- KDM1A (lysine demethylase 1A): Palatal anomalies-widely spaced teeth-facial dysmorphism-developmental delay syndrome (ORPHA:477993, occasional)
- PRUNE1 (prune exopolyphosphatase 1): PRUNE1-related neurological syndrome (ORPHA:544469, frequent)
- STXBP1 (syntaxin binding protein 1): STXBP1-related developmental and epileptic encephalopathy (ORPHA:599373, very rare)
- NGLY1 (N-glycanase 1): Alacrimia-choreoathetosis-liver dysfunction syndrome (ORPHA:404454, occasional); congenital disorder of deglycosylation 1 (OMIM:615273, 1/2)
- PSAT1 (phosphoserine aminotransferase 1): Phosphoserine aminotransferase deficiency, infantile/juvenile form (ORPHA:284417, occasional)
- SYT1 (synaptotagmin 1): Infantile hypotonia-oculomotor anomalies-hyperkinetic movements-developmental delay syndrome (ORPHA:522077, occasional)
- GRM7 (glutamate metabotropic receptor 7): Early infantile developmental and epileptic encephalopathy (ORPHA:1934, occasional)
- SLC6A8 (solute carrier family 6 member 8): creatine transporter deficiency (OMIM:300352)
- ALG12 (ALG12 alpha-1,6-mannosyltransferase): ALG12-CDG (ORPHA:79324, occasional)
- SCN1B (sodium voltage-gated channel beta subunit 1): Early infantile developmental and epileptic encephalopathy (ORPHA:1934, occasional)
- PHGDH (phosphoglycerate dehydrogenase): 3-phosphoglycerate dehydrogenase deficiency, infantile/juvenile form (ORPHA:79351, frequent)
- POGZ (pogo transposable element derived with ZNF domain): White-Sutton syndrome (ORPHA:468678, very rare)
- PIGN (phosphatidylinositol glycan anchor biosynthesis class N): Multiple congenital anomalies-hypotonia-seizures syndrome (ORPHA:280633, frequent)
- TAF2 (TATA-box binding protein associated factor 2): Microcephaly-thin corpus callosum-intellectual disability syndrome (ORPHA:397951, frequent)
- KMT2E (lysine methyltransferase 2E (inactive)): O'Donnell-Luria-Rodan syndrome (OMIM:618512)
- UPB1 (beta-ureidopropionase 1): Beta-ureidopropionase deficiency (ORPHA:65287, occasional)
- MRPS22 (mitochondrial ribosomal protein S22): hypotonia with lactic acidemia and hyperammonemia (OMIM:611719)
- PPP2R1A (protein phosphatase 2 scaffold subunit Aalpha): Houge-Janssens syndrome type 2 (ORPHA:457284, frequent)
- ASXL1 (ASXL transcriptional regulator 1): Bohring-Opitz syndrome (ORPHA:97297, occasional)
- WARS2 (tryptophanyl tRNA synthetase 2, mitochondrial): WARS2-related combined oxidative phosphorylation defect (ORPHA:572798, frequent)
- DCX (doublecortin): Lissencephaly type 1 due to doublecortin gene mutation (ORPHA:2148, occasional)
- RMND1 (required for meiotic nuclear division 1 homolog): combined oxidative phosphorylation defect type 11 (OMIM:614922)
- PIGP (phosphatidylinositol glycan anchor biosynthesis class P): Early infantile developmental and epileptic encephalopathy (ORPHA:1934, occasional)
- COG5 (component of oligomeric golgi complex 5): COG5-CDG (ORPHA:263487, occasional)
- HNRNPU (heterogeneous nuclear ribonucleoprotein U): developmental and epileptic encephalopathy, 54 (OMIM:617391)
- DHFR (dihydrofolate reductase): constitutional megaloblastic anemia with severe neurologic disease (OMIM:613839)
- PRPS1 (phosphoribosyl pyrophosphate synthetase 1): X-linked intellectual disability-limb spasticity-retinal dystrophy-arginine vasopressin deficiency (ORPHA:423479, frequent)
- SPTBN1 (spectrin beta, non-erythrocytic 1): developmental delay, impaired speech, and behavioral abnormalities (OMIM:619475, 2/29)
- CACNA1E (calcium voltage-gated channel subunit alpha1 E): Early infantile developmental and epileptic encephalopathy (ORPHA:1934, occasional)
- DMXL2 (Dmx like 2): Early infantile developmental and epileptic encephalopathy (ORPHA:1934, occasional)
- IREB2 (iron responsive element binding protein 2): neurodegeneration, early-onset, with choreoathetoid movements and microcytic anemia (OMIM:618451)
- SLC2A1 (solute carrier family 2 member 1): Hereditary cryohydrocytosis with reduced stomatin (ORPHA:168577, occasional)
- GATAD2B (GATA zinc finger domain containing 2B): Severe intellectual disability-poor language-strabismus-grimacing face-long fingers syndrome (ORPHA:363686, frequent)
- LGI1 (leucine rich glioma inactivated 1): Early infantile developmental and epileptic encephalopathy (ORPHA:1934, occasional)
- PAK1 (p21 (RAC1) activated kinase 1): intellectual developmental disorder with macrocephaly, seizures, and speech delay (OMIM:618158, very rare)
- PURA (purine rich element binding protein A): Severe neonatal hypotonia-seizures-encephalopathy syndrome due to 5q31.3 microdeletion (ORPHA:314655, frequent)
- ERCC6 (ERCC excision repair 6, chromatin remodeling factor): cerebrooculofacioskeletal syndrome 1 (OMIM:214150)
- SLC13A5 (solute carrier family 13 member 5): developmental and epileptic encephalopathy, 25 (OMIM:615905)
- SLC25A22 (solute carrier family 25 member 22): Epilepsy of infancy with migrating focal seizures (ORPHA:293181, occasional); developmental and epileptic encephalopathy, 3 (OMIM:609304); Early infantile developmental and epileptic encephalopathy (ORPHA:1934, occasional)
- EP300 (EP300 lysine acetyltransferase): Rubinstein-Taybi syndrome due to EP300 haploinsufficiency (ORPHA:353284, occasional)
- PIGV (phosphatidylinositol glycan anchor biosynthesis class V): hyperphosphatasia with impaired intellectual development syndrome 1 (OMIM:239300)
- MTRR (5-methyltetrahydrofolate-homocysteine methyltransferase reductase): Methylcobalamin deficiency type cblE (ORPHA:2169, occasional)
- KCNT1 (potassium sodium-activated channel subfamily T member 1): Epilepsy of infancy with migrating focal seizures (ORPHA:293181, occasional)
- AHCY (adenosylhomocysteinase): S-adenosylhomocysteine hydrolase deficiency (ORPHA:88618, frequent)
- CYB5R3 (cytochrome b5 reductase 3): Autosomal recessive methemoglobinemia (ORPHA:621, very rare)
- VPS33A (VPS33A core subunit of CORVET and HOPS complexes): Mucopolysaccharidosis-like syndrome with congenital heart defects and hematopoietic disorders (ORPHA:505248, occasional)
- MAN2B1 (mannosidase alpha class 2B member 1): alpha-mannosidosis (OMIM:248500)
- TBCE (tubulin folding cofactor E): hypoparathyroidism-retardation-dysmorphism syndrome (OMIM:241410)
- NACC1 (nucleus accumbens associated 1): Severe neurodevelopmental disorder with feeding difficulties-stereotypic hand movement-bilateral cataract (ORPHA:500545, occasional)
- CYB5A (cytochrome b5 type A): Autosomal recessive methemoglobinemia (ORPHA:621, very rare)
- ARX (aristaless related homeobox): Early infantile developmental and epileptic encephalopathy (ORPHA:1934, occasional)
- GFM1 (G elongation factor mitochondrial 1): hepatoencephalopathy due to combined oxidative phosphorylation defect type 1 (OMIM:609060)
- COX7B (cytochrome c oxidase subunit 7B): linear skin defects with multiple congenital anomalies 2 (OMIM:300887, occasional)
- FOXRED1 (FAD dependent oxidoreductase domain containing 1): mitochondrial complex I deficiency, nuclear type 19 (OMIM:618241)
- GRIN1 (glutamate ionotropic receptor NMDA type subunit 1): Early infantile developmental and epileptic encephalopathy (ORPHA:1934, occasional)
- PIGA (phosphatidylinositol glycan anchor biosynthesis class A): Epilepsy of infancy with migrating focal seizures (ORPHA:293181, occasional); multiple congenital anomalies-hypotonia-seizures syndrome 2 (OMIM:300868)
- TXN2 (thioredoxin 2): Combined oxidative phosphorylation defect type 29 (ORPHA:478029, very frequent)
- DPM1 (dolichyl-phosphate mannosyltransferase subunit 1, catalytic): DPM1-CDG (ORPHA:79322, frequent)
- SLC35A2 (solute carrier family 35 member A2): SLC35A2-CDG (ORPHA:356961, frequent)
- UBE3A (ubiquitin protein ligase E3A): Angelman syndrome due to maternal 15q11q13 deletion (ORPHA:98794, frequent)
- RNASEH2C (ribonuclease H2 subunit C): Aicardi-Goutieres syndrome 3 (OMIM:610329)
- ALG9 (ALG9 alpha-1,2-mannosyltransferase): ALG9-CDG (ORPHA:79328, occasional)
- SLC32A1 (solute carrier family 32 member 1): Early infantile developmental and epileptic encephalopathy (ORPHA:1934, occasional)
- AHDC1 (AT-hook DNA binding motif containing 1): AHDC1-related intellectual disability-obstructive sleep apnea-mild dysmorphism syndrome (ORPHA:412069, occasional)
- FH (fumarate hydratase): Fumaric aciduria (ORPHA:24, occasional)
- TRIM8 (tripartite motif containing 8): Early infantile developmental and epileptic encephalopathy (ORPHA:1934, occasional)
- CREBBP (CREB binding lysine acetyltransferase): Rubinstein-Taybi syndrome due to CREBBP mutations (ORPHA:353277, occasional)
- IFIH1 (interferon induced with helicase C domain 1): Aicardi-Goutieres syndrome 7 (OMIM:615846, 1/5)

Genes in whose patients this phenotype was looked for and not seen (1):
- ELFN1 : Dursun-Ozgul neurodevelopmental syndrome (OMIM:621344, 0/3)

Further genes annotated to more specific terms (197):
AARS1 ACTL6B ACY1 ADARB1 AFG2A AIFM1 ALDH3A2 ALDH5A1 ALDH6A1 ALDH7A1 ALG13 ALG14 ALG2 AP3D1 ARF1 ARID1B ARNT2 ASH1L ATP1A3 ATP6AP2 ATP9A ATXN7L3 BAIAP2 BCS1L BMP4
BRAT1 C18orf32 CACNA1I CARS1 CCT3 CDC40 CDK19 CHAMP1 CILK1 CLCN3 CLCN7 CLPB CLTCL1 CNOT3 COG3 COPB2 CTNNB1 CUL3 DDX6 DHX30 DHX37 DNM1L DOHH EARS2 EIF2AK2
ELFN1 ELOVL4 EXOC8 EXOSC1 EXOSC2 EZH2 FAM177A1 FANCB FANCL FAR1 FBXL4 FBXO28 FCSK FOCAD FOXG1 FOXP1 FRMD5 FRMPD4 FZR1 GABRG2 GEMIN4 GET4 GLS GLYCTK GNB2
GOLGA2 GRIK2 GTF2H5 GTPBP2 H4C5 HCFC1 HIKESHI HIVEP2 HMBS HNRNPC HS2ST1 IER3IP1 INPP4A INTS11 ITGAV ITPA JKAMP KCNC2 KCNH5 KCNN2 KDM2B KDM6B KIDINS220 KIF5A LIPT1
LIPT2 LMX1B MADD MDGA2 MDH2 MED16 MED17 MLYCD MMADHC MMUT MORC2 MPV17 MSL2 MTHFS NADK2 NAE1 NARS1 NCDN NEDD4L NIPBL NMNAT1 NRCAM NRROS NUP133 NUP188
PEX7 PGAP1 PHACTR1 PIBF1 PIGS PIGU PKDCC PLPBP POLR2A POLR3B POU3F3 PPIL1 PPP2CA PPP2R5C PPP3CA PRMT7 PTBP1 RAB11B RAB3GAP1 RAP1GDS1 RBM8A RBSN RERE RFX7 RNU4-2
RNU7-1 SCO2 SETD1A SHANK3 SIN3A SLC19A1 SLC1A2 SLC1A4 SLC35B2 SLC6A1 SMG9 SMPD1 SNAPIN SPOUT1 TAF13 TGFB1 TIMM22 TKFC TMEM106B TMEM147 TMEM163 TMEM240 TMEM63A TMEM63B TNPO2
TNR TPR TRA2B TRAPPC2L TRMT5 TRNT1 TRRAP UBA5 UFC1 UGDH UGGT1 UNC13A WARS1 WDR83OS WWOX YME1L1 YRDC ZFX ZMIZ1 ZNF148 ZNF335 ZNF526

Phenotype: Delayed myelination
Delayed myelination.
Identifier: HP:0012448
Parent terms: is a Abnormal myelination
Child terms with annotated genes: Delayed CNS myelination (233); Delayed peripheral myelination (2)
